2022-09-14 00:00:00
Homo sapiens, miEAA, miRTarBase mature

microRNAs (40):
hsa-miR-129-5p hsa-miR-1297 hsa-miR-1304-5p hsa-miR-150-5p hsa-miR-1976 hsa-miR-19a-5p hsa-miR-19b-1-5p hsa-miR-19b-2-5p hsa-miR-25-5p hsa-miR-26a-5p hsa-miR-26b-5p hsa-miR-3197 hsa-miR-3652 hsa-miR-3655 hsa-miR-4279 hsa-miR-4430 hsa-miR-4465 hsa-miR-4505 hsa-miR-4722-3p hsa-miR-500b-3p hsa-miR-5089-5p hsa-miR-5691 hsa-miR-5787 hsa-miR-619-5p hsa-miR-6504-3p
hsa-miR-6506-5p hsa-miR-6513-3p hsa-miR-6727-3p hsa-miR-6747-3p hsa-miR-6765-5p hsa-miR-6778-3p hsa-miR-6784-5p hsa-miR-6805-3p hsa-miR-6814-5p hsa-miR-6842-3p hsa-miR-6879-3p hsa-miR-6885-3p hsa-miR-7151-3p hsa-miR-8055 hsa-miR-8062
